Gene set: IL socket cell(WBbt:0008418)
Species: Caenorhabditis elegans
Database: WormEnrichr library Anatomic Associations WormBase 2018
Set type: genes associated with an anatomical structure

Genes (15):
- adt-2 (A disintegrin and metalloproteinase with thrombospondin motifs adt-2;Peptidase M12B domain-containing protein)
- argk-1 (arginine kinase)
- dpy-31 (Zinc metalloproteinase dpy-31)
- ets-4 (Transcription factor ets-4)
- gsp-4 (Serine/threonine-protein phosphatase PP1-delta)
- inx-12 (Innexin-12)
- inx-13 (Innexin)
- inx-5 (Innexin-5)
- inx-8 (Innexin-8)
- itx-1 (InTestinal NeureXin-like)
- lev-8 (AcetylCholine Receptor)
- pnc-1 (nicotinamidase)
- ptr-10 (SSD domain-containing protein)
- top-1 (DNA topoisomerase 1)
- wrt-6 (Warthog protein 6 N-product)
